positive regulation of formation of growth cone in injured axon
Caenorhabditis elegans, Gene Ontology annotations

Any process that activates or increases the frequency, rate or extent of formation of growth cone in injured axon.

Identifier: GO:1905944
Synonyms: up regulation of formation of growth cone in injured axon; up-regulation of formation of growth cone in injured axon; upregulation of formation of growth cone in injured axon
Parent terms: is a positive regulation of sprouting of injured axon; is a regulation of formation of growth cone in injured axon
Regulates: positively regulates formation of growth cone in injured axon
Aspect: biological process
Evidence codes: IMP mutant phenotype

Genes annotated directly (1):
- cebp-1 (CCAAT/enhancer-binding protein homolog 1): involved in, IMP PMID:19737525
